GO term: tubulin-tyrosine ligase activity
Species: Sus scrofa
Database: Gene Ontology annotations
Description: Catalysis of the reaction: ATP + detyrosinated alpha-tubulin + L-tyrosine = alpha-tubulin + ADP + phosphate.
Identifier: GO:0004835
Synonyms: tubulinyl-tyrosine ligase activity
Parent terms: is a acid-amino acid ligase activity; is a catalytic activity, acting on a protein
Aspect: molecular function
Evidence codes: IBA biological aspect of ancestor; IEA electronic annotation; ISS sequence or structural similarity

Genes annotated directly (1):
- TTL (tubulin tyrosine ligase): enables, IEA; ISS; IBA
